Compound: Acid red 87
Species: Homo sapiens
Database: DSigDB
Evidence: text mining of abstracts

Genes named with it (193):
- KRT7: PMID 20579631, 23258097, 20853024, 23996202, 22117833, 22117833
- ASRGL1: PMID 20878918, 21688541, 24256163, 25053546, 25084008, 24265840
- SLC6A8: PMID 20552410, 24300729, 21503793, 22941164, 24019550, 21377648
- MAPK8: PMID 21276281, 20586759, 24641844, 24435585, 24435585, 23711830
- MMP2: PMID 20155461, 22870832, 24481098, 24481098, 24286418, 24286418
- ACOX2: PMID 24258358, 24410878, 24488209, 22079146, 21929994, 21946423
- NELFCD: PMID 21631601, 22541109, 19922796, 23702425, 22805088, 24601888
- IL6: PMID 23054191, 22366269, 22306981, 24719855, 24157154, 21763372
- FOXP3 (forkhead box P3): PMID 24199758, 22093153, 23531479, 24717872, 22554834, 24573301
- SMAD2: PMID 21789397, 23927476, 20874717, 22367596, 23973787, 21031133
- DDR2: PMID 22406903, 20679958, 21976595, 24294967, 21658742, 22683010
- CFB: PMID 21034563, 24616783, 22145413, 23285417, 24813106, 23003920
- HSPA4: PMID 21109264, 20226206, 21476895, 23443989, 21853458, 24742079
- SMAD4: PMID 19940863, 21789397, 24806485, 22455120, 22041919, 23973787
- AGT: PMID 22943310, 21373977, 21269478, 22979933, 23997803, 21487074
- LGALS2: PMID 22019164, 21262205, 20502915, 20502915, 21945545, 23179497
- PR@: PMID 23485771, 22675958, 21286874, 23328471, 20629612, 21258771
- F9: PMID 24021475, 22205697, 25036511, 20657835, 22641469, 21364421
- LDHA: PMID 24464728, 22717658, 23700557, 24278527, 23429835, 20454829
- KRT19: PMID 22684906, 24835292, 20105590, 24722182, 20819209, 20819209
- TLR9: PMID 22344539, 22344539, 25037760, 24535292, 24535292, 24535292
- VWF (von Willebrand factor): PMID 21319339, 22534801, 22865391, 22378701, 21666790, 24631105
- KRT5: PMID 21420886, 21420886, 21944823, 21511272, 20337894, 23734085
- MUC5AC: PMID 21609628, 22402586, 23301612, 20026066, 22754714, 22644656
- CASP8 (caspase 8): PMID 21397547, 24983900, 22246336, 22207725, 24899816, 22569107
- IL4 (interleukin 4): PMID 21256928, 20500683, 23234779, 23234779, 22280552, 23702425
- PALS2: PMID 24219143, 25021608, 23874391, 24231100, 19959557, 20556832
- PLXNA3: PMID 24562392, 23887293, 20661148, 22944372, 22800343, 23441868
- ST3GAL4: PMID 20630572, 24885095, 25054159, 23983373, 19808044, 24802960
- RHO: PMID 20619698, 24362357, 20656341, 23939422, 24004679, 23218698
- GJA1: PMID 21273537, 21273537, 21273537, 24733040, 23166715, 22592978
- ABCA1: PMID 20637160, 22822193, 22440610, 22440610, 21436792, 23815988
- FLT1: PMID 21507376, 22534357, 23384727, 20104492, 23221067, 24627253
- CXCL12: PMID 23561805, 23273362, 20350434, 21507304, 24489224, 22241502
- AWAT2: PMID 20517106, 23745000, 20305881, 23108018, 21764076, 22453848
- NFKB2: PMID 20647245, 23307276, 24024330, 23983313, 23183089, 24793096
- XDH: PMID 22336723, 20087949, 20943075, 22884304, 25071347, 24409074
- TPSD1: PMID 22117967, 21225510, 21225510, 21854415, 24902369, 22509749
- EFEMP2: PMID 21908481, 20961660, 21849120, 21975048, 23883798, 20973788
- APP: PMID 22554777, 20961660, 23141581, 21108937, 20727192, 21077434
- OPTN: PMID 22800956, 20338604, 24439077, 23183089, 19958244, 22985397
- INS: PMID 20692396, 23563373, 22069264, 21812648, 21228065, 22118127
- IL27: PMID 22176555, 23711864, 23702425, 24601888, 24717872, 22898287
- RNASEH2A: PMID 24065227, 20082569, 22185703, 21415432, 21415432, 24647112
- CCN2: PMID 20620541, 21426648, 22164494, 22135152, 22908328, 21487074
- S100A1: PMID 21225426, 21298720, 21811902, 23809460, 23554024, 24117981
- AKR1B1: PMID 21865121, 21519348, 19914648, 22152882, 24010502, 23821208
- LNPEP: PMID 24438783, 21175568, 22943310, 20232237, 23968579, 24930509
- ETFB: PMID 21843697, 21151583, 22019164, 23996202, 22058590, 20002980
- MMP13: PMID 23772162, 23649954, 21830104, 21830104, 21656169, 21609638
- CYP2C8: PMID 24331373, 24526809, 24526809, 22291795, 22540071, 23608357
- TAGLN: PMID 21764119, 24632740, 21615773, 23545287, 20398328, 25020850
- ICAM1: PMID 23928509, 24631282, 24631282, 21492877, 21492877, 21939782
- EGFR: PMID 23408720, 24294366, 23333890, 20679958, 25063898, 23983313
- TLR2: PMID 24452476, 23521017, 22336013, 22336013, 24943733, 24420858
- CKAP4: PMID 22682073, 23863548, 21764119, 19796089, 21439221, 20418557
- OCLN: PMID 25012977, 23055659, 22563203, 24832088, 20479715, 20479715
- POLD4: PMID 22822193, 24790858, 19656014, 20586759, 23001445, 23740517
- MMP3: PMID 21271581, 20494151, 20494151, 20494151, 21656169, 21816022
- GFAP: PMID 21538637, 23264093, 25028546, 24445989, 24595389, 21987040
- KDR: PMID 22534357, 24059416, 23732650, 24377858, 24377858, 21042865
- NFKB1: PMID 24024330, 19656014, 24386823, 20806430, 21351489, 20382589
- STXBP1: PMID 22912905, 21435670, 24344874, 22203610, 22203610, 21312066
- CYGB: PMID 25050307, 23007262, 22612238, 22115333, 20552224, 21238536
- DECR1: PMID 23929758, 21096603, 23007262, 21487074, 23151234, 23879473
- CSF3: PMID 20603867, 22498142, 23167836, 23167836, 23761490, 22241502
- HEBP1: PMID 23716997, 22004488, 24519665, 24912641, 24735565, 24735565
- IL10: PMID 21256928, 21911118, 22176555, 23024709, 21669171, 21939782
- SLC17A5: PMID 23833717, 21345630, 21554147, 25053546, 21223822, 22850641
- IL13: PMID 20691804, 21294974, 23905098, 24723965, 21055324, 23632310
- ISYNA1: PMID 21883708, 22449257, 24151865, 24819503, 23561481, 21434884
- ENO1 (enolase 1): PMID 24614895, 21623072, 23143000, 20443104, 23988381, 21932075
- MTR: PMID 21238597, 21233178, 24250492, 24274996, 22245971, 24411589
- NGF (nerve growth factor): PMID 24458144, 23234779, 21933631, 21717507, 20934630, 24456748
- NKX2-1: PMID 22117833, 22687056, 22687056, 24485468, 24746197, 24030743
- FGF13: PMID 23472313, 20578862, 22782937, 23084629, 24445989, 23139139
- MPO: PMID 21153664, 23541813, 24730400, 20850932, 21651385, 21329954
- ACKR5: PMID 20808237, 20482799, 21444256, 25053546, 20394858, 20394858
- CEACAM3: PMID 20819209, 23765239, 23765239, 20853024, 23378690, 22653352
- CASP9 (caspase 9): PMID 20070171, 24983900, 22246336, 22207725, 24189031, 24204937
- BCL2: PMID 23134953, 22393978, 22661892, 20732541, 22306981, 22306981
- CD8A: PMID 24222162, 22885621, 23807027, 23558576, 22050094, 19614858
- HBB: PMID 22906986, 23764696, 24065811, 21228065, 23157441, 24990410
- KIT: PMID 21165331, 22277785, 22972433, 20732541, 24169863, 19614858
- PGD (phosphogluconate dehydrogenase): PMID 21906525, 20713302, 22225954, 20026066, 24595737, 21851829
- MAPK3: PMID 20546707, 24809625, 22451267, 23888175, 23815988, 20586759
- LEP: PMID 21812648, 20826994, 23806576, 22491615, 21607623, 22566993
- MMP9: PMID 20233602, 20233602, 21679519, 23526218, 21895523, 22360855
- EDN1: PMID 22415353, 21396478, 23489109, 23489109, 22979933, 22979933
- MMP1 (matrix metallopeptidase 1): PMID 22870832, 22193222, 21277671, 21541657, 21541657, 20698913
- GCK: PMID 24300729, 22666930, 19624594, 20205830, 22633981, 24712670
- VCAM1: PMID 21615604, 20462391, 20800268, 22452605, 21177121, 24535550
- SLN: PMID 21989664, 22740059, 22868365, 20226909, 20818649, 21879268
- TLR4: PMID 21827576, 21827576, 21575351, 21575351, 24131845, 24131845
- MYC: PMID 22060291, 23869766, 20645813, 21878234, 23864778, 23283489
- KRT8: PMID 23613402, 22321631, 24388735, 24145993, 20950219, 20035116
- BDNF-AS: PMID 22362669, 22362669, 22335898, 20659542, 21600966, 23680456
- AURKB: PMID 23798862, 22394390, 22822193, 22362454, 23039886, 24520545
- IL2: PMID 23157441, 23432413, 21162964, 21656169, 24411589, 24420858
- ACHE: PMID 20397119, 20848287, 23683882, 23798809, 20495540, 21681343
- TNF: PMID 22481373, 21911118, 23054191, 20451965, 21492877, 23017785
- KRT10: PMID 24705378, 22004488, 23696602, 21824128, 22276657, 22490914
- SLC4A3: PMID 22944372, 24259030, 22322951, 24641399, 20002980, 20337894
- KRT18: PMID 24381624, 20624660, 19624594, 21733075, 22612238, 24886298
- PDXP: PMID 20354418, 23211296, 23139277, 23139277, 22177494, 22177494
- MLANA: PMID 21332809, 22688397, 20514666, 22335591, 23154770, 21175760
- SOD1: PMID 23675786, 22800896, 25053546, 22718145, 23658489, 23377803
- COX8C: PMID 20131371, 24841620, 20401837, 24150751, 24475141, 24715930
- MXD3: PMID 21444256, 24827625, 22451267, 23840118, 24746639, 21518553
- CDKN2A: PMID 23110011, 24660084, 21440378, 22197542, 23625596, 22385604
- ASPA (aspartoacylase): PMID 21738824, 22574303, 22558563, 22624123, 22558605, 22540101
- SYP: PMID 20216406, 22226841, 24068682, 22687056, 24625609, 20205830
- PGR: PMID 22234191, 22345009, 23485771, 20337826, 20135135, 25063898
- PGAP1: PMID 21351619, 24205811, 23293712, 24702653, 21320326, 24419722
- LCN1 (lipocalin 1): PMID 22758395, 21756545, 21791367, 24525834, 24744204, 23283489
- NES (nestin): PMID 23826515, 20476887, 23143000, 22360855, 24519516, 20659542
- CYCS: PMID 23899510, 20188143, 22652377, 22882854, 22207725, 23988432
- TNFSF11: PMID 24075660, 24127866, 19948337, 23273362, 20140051, 24304664
- CYREN: PMID 21424064, 24435712, 21978937, 21538637, 22372668, 22483739
- CYLD: PMID 23620990, 22491801, 24421745, 24745226, 21407181, 23901525
- SETD2: PMID 24684437, 23850058, 21688077, 22898286, 24481264, 22232563
- CDT1: PMID 23626610, 21518320, 21518320, 22771642, 23543356, 23543356
- IRF6: PMID 20637158, 22484039, 21611900, 24594415, 23053716, 20482799
- TM7SF2: PMID 22336306, 22336306, 24059416, 24059416, 23652418, 21819747
- ERBB2: PMID 24914350, 20885893, 23185796, 21068066, 20412586, 20412586
- ELF3: PMID 24615109, 22393978, 24954347, 24321753, 22288611, 23328471
- CDX2: PMID 24974686, 22783055, 22330123, 24955710, 22180717, 23864778
- MSC: PMID 23498813, 23264093, 21790675, 23268272, 23432413, 20661620
- NSG1: PMID 19214812, 24166359, 22467896, 23158058, 21787594, 23588252
- CD4: PMID 21448424, 21901245, 23807027, 22050094, 19843144, 19614858
- DNTT (DNA nucleotidylexotransferase): PMID 20929409, 22406479, 23134953, 20583245, 22052021, 23650964
- ACE: PMID 22788810, 22788810, 23151234, 24602481, 22342460, 22035768
- SLC4A1: PMID 22944372, 23518495, 24259030, 22322951, 24641399, 20002980
- CDH2: PMID 21240516, 20224260, 23441675, 23830402, 20534996, 20534996
- CEACAM1: PMID 20188608, 23065721, 20588223, 23610651, 23091383, 21850206
- PTGS1: PMID 25091992, 24091559, 21129455, 21084063, 22718145, 21375803
- ITGB1: PMID 20664793, 23508294, 21054997, 23158279, 22592978, 22580002
- RUNX2: PMID 19940863, 21205997, 21127777, 22009963, 24059416, 23044769
- TAOK1: PMID 22960146, 22661892, 23069760, 24735651, 24935336, 21093411
- TNFRSF8: PMID 22534357, 24152502, 22495727, 23840974, 24511402, 21320326
- CXXC1 (CXXC finger protein 1): PMID 23065721, 22676377, 20613590, 23091383, 23091383, 21726066
- PHF11: PMID 24574661, 21033302, 21855040, 24049289, 22146585, 21824128
- CD34: PMID 24898785, 21429354, 22080065, 23089964, 24723973, 23801316
- BTF3P11: PMID 19948337, 23273362, 20140051, 24930509, 24930509, 24283656
- BMP2: PMID 23542071, 20573533, 23506394, 23506394, 23838059, 22241502
- PLXNA2: PMID 23582982, 21178966, 24683495, 24359160, 23773892, 21042865
- CBL: PMID 24205877, 22537963, 20661545, 21269478, 21936721, 22633981
- EGF: PMID 20172780, 21921763, 21932075, 22859850, 21143032, 22696210
- AQP5: PMID 20107177, 21999223, 21999223, 24612929, 24612929, 23663346
- TYRP1: PMID 22777679, 23125082, 23533291, 24977008, 20931684, 21311409
- BMP7: PMID 23181588, 22763224, 21305726, 21305726, 22762034, 23066324
- CSPG4: PMID 23255123, 24003365, 24867716, 20571835, 23772162, 24065227
- PRSS3: PMID 22497189, 22687329, 22102566, 23798070, 20624384, 21527382
- CD7: PMID 20729537, 23629443, 22326896, 21611108, 22503055, 21055173
- ESR1: PMID 22436624, 19328463, 22152882, 21068066, 22653352, 20412586
- TP53: PMID 23800698, 21151583, 21439221, 23384396, 24724604, 19214812
- CD44: PMID 24527751, 23910311, 23181588, 20664793, 21054997, 20156112
- CD55: PMID 23683882, 23798809, 21642860, 24453443, 24868221, 23675950
- PCNA: PMID 23133205, 21809619, 20605181, 24132655, 22266006, 24921026
- CASP3: PMID 24988329, 21805153, 20960169, 20643669, 22521465, 21538637
- TACR2: PMID 23561805, 23273362, 20350434, 21507304, 24489224, 24676944
- CD68: PMID 21142699, 21668953, 19904550, 22080065, 22363088, 24450575
- PTK2B: PMID 22336306, 24065227, 23745271, 21524889, 23340653, 22867974
- SLC25A20: PMID 23114630, 20636880, 21326343, 21371894, 23484669, 21262205
- FN1: PMID 22917803, 21811902, 20065987, 21501931, 19849692, 23401095
- VEGFA (vascular endothelial growth factor A): PMID 23452626, 21524815, 24011427, 24298370, 23084629, 22772067
- IFNG: PMID 20500683, 24935333, 23157441, 22185703, 20698046, 20698046
- MAP1LC3A: PMID 24730400, 21330634, 21538457, 24300268, 24418026, 24418158
- PTPRC: PMID 21468583, 23867717, 21921763, 21091080, 21091080, 20664793
- IL1B: PMID 20368105, 23561481, 23561481, 22749866, 20707201, 23092159
- MITF: PMID 21697700, 20514666, 22668579, 21797920, 23782678, 24656263
- VIM: PMID 24719257, 22534801, 20028992, 21401741, 22209503, 24098684
- PLAT: PMID 21700942, 22732142, 23474915, 23474915, 21339035, 21339035
- MOG: PMID 24250492, 22245971, 22245971, 24411589, 24411589, 24090415
- TJP1: PMID 23801859, 23801859, 21534849, 24531150, 23140788, 22682521
- TRAPPC9: PMID 20023142, 24011427, 20637160, 21724252, 22176555, 24356544
- STAT3 (signal transducer and activator of transcription 3): PMID 22355274, 24733040, 24161994, 20669675, 22427843, 23761490
- GINS1: PMID 21276281, 22958216, 22455120, 22225954, 20669675, 23697029
- SDC1: PMID 19801162, 24762495, 20224260, 20401837, 21346161, 21346161
- DES: PMID 23801316, 20608546, 20373332, 22476899, 25015608, 21292093
- SLC7A1: PMID 21869901, 21329954, 20233602, 22440610, 21824472, 24943018
- IGFBP1 (insulin like growth factor binding protein 1): PMID 21440462, 24725678, 21216306, 23806038, 23806038, 22758598
- HSD17B1: PMID 20664793, 21763841, 22360855, 21932075, 22040566, 24932088
- PAX3: PMID 24082731, 23211296, 21346826, 24331373, 24305289, 24485468
- HBA1: PMID 22947279, 20075709, 22186502, 24167753, 20413271, 22957309
- GPX1: PMID 20233602, 20446790, 20823052, 20087949, 24817064, 23429070
- ALB (albumin): PMID 24220423, 20009776, 20047614, 22733560, 21700942, 20808237
- MMP24: PMID 23649954, 23990219, 24002154, 25035793, 22528580, 22030458
- IL5: PMID 24723965, 22810368, 21967528, 21055324, 23632310, 21507304
- HMOX1: PMID 25053546, 23429070, 20943075, 21725753, 21725753, 23525258
- PPARG (peroxisome proliferator activated receptor gamma): PMID 22164281, 22772067, 23618468, 21139581, 21956145, 24725678
- ATP1B1: PMID 22819963, 24531150, 22106715, 22145413, 24723394, 23879473
- ROCK1: PMID 21575557, 22143494, 23680864, 20548228, 20548228, 22060291
